Organism: Drosophila melanogaster
Source: Alliance of Genome Resources curated wild-type expression (part 2 of 2)

Genes expressed here, continued:
- shakB: (embryonic stage 14, RNA in situ) PMID:10440730; (embryonic stage 15, RNA in situ) PMID:10440730; 2 more
- fd102C (forkhead domain 102C): (embryonic stage 16, RNA in situ) PMID:14745961; (embryonic stage 15, RNA in situ) PMID:14745961; 2 more
- PICK1: (wandering third instar larval stage, immunohistochemistry) PMID:19757495
- ana: (larval stage, transcript expression) PMID:7916657; (larval stage, protein expression) PMID:7916657
- nito: (embryonic stage 16, RNA in situ) PMID:25040100
- endos (endosulfine): (third instar larval stage, in situ reporter) PMID:10767537
- betaTub56D (beta-Tubulin at 56D): (third instar larval stage, in situ reporter)
- l(2)rG270: (wandering third instar larval stage, in situ reporter)
- Ddx56: (larval stage, northern) PMID:9520435
- dimm: (first instar larval stage, in situ reporter) PMID:12642483; (embryonic stage 16, RNA in situ) PMID:12642483; 3 more
- bol: (larval stage, immunohistochemistry) PMID:15370196
- nAChRbeta1: (second instar larval stage, transcript expression) PMID:2832736
- tll: (embryonic stage, transcript expression) PMID:2364433
- coil: (larval stage, immunohistochemistry) PMID:19158395
- Tfb1: (wandering third instar larval stage, in situ reporter)
- Rala: (third instar larval stage, RNA in situ) PMID:10427090
- Octbeta3R: (third instar larval stage, RT-PCR) PMID:25743690
- CycA: (larval stage, northern) PMID:2564167; (wandering third instar larval stage, in situ reporter)
- egr: (embryonic stage 14, RNA in situ); (embryonic stage 13, RNA in situ); 2 more
- mir-2c: (embryonic stage 13, RNA in situ) PMID:16330759
- Sps1: (third instar larval stage, RNA in situ) PMID:10444382
- Lis-1: (third instar larval stage, RNA in situ) PMID:10993674
- CG4676: (larval stage, RNA in situ) PMID:18719403
- PolE1: (larval stage, RNA in situ) PMID:21898761
- RFeSP (Rieske iron-sulfur protein): (third instar larval stage, RNA in situ) PMID:20652954
- 14-3-3zeta: (wandering third instar larval stage, in situ reporter)
- Patsas: (larval stage, RNA in situ) PMID:18719403
- wor: (first instar larval stage, RNA in situ) PMID:15366015
- RabX6: (third instar larval stage, in situ reporter) PMID:22844416
- l(2)07129: (wandering third instar larval stage, in situ reporter)
- Atpalpha (Na pump alpha subunit): (larval stage, northern) PMID:2540956
- Psn: (third instar larval stage, immunohistochemistry) PMID:19519249
- Rab9 (Rab9): (third instar larval stage, in situ reporter) PMID:22000105
- GluRIA: (embryonic stage 17, RNA in situ) PMID:1359540; (embryonic stage 16, RNA in situ) PMID:1359540
- CG34056: (larval stage, RNA in situ) PMID:18985719
- btd: (larval stage, in situ reporter) PMID:25285447; (larval stage, RT-PCR) PMID:25285447
- Nrx-1 (Neurexin 1): (embryonic stage 17, immunohistochemistry) PMID:17498701; (embryonic stage 17, immunohistochemistry) PMID:17785181; 12 more
- Set: (embryonic stage 15, RNA in situ) PMID:20800572
- eff: (wandering third instar larval stage, in situ reporter)
- Hrb27C: (wandering third instar larval stage, in situ reporter)
- atl (atlastin): (third instar larval stage, immunohistochemistry) PMID:17030474
- Tk: (third instar larval stage, RNA in situ) PMID:10801863
- CG6191: (third instar larval stage, in situ reporter) PMID:12324946
- CG17196: (larval stage, RNA in situ) PMID:18719403
- Smn: (third instar larval stage, immunohistochemistry) PMID:18791638; (larval stage, immunohistochemistry) PMID:21490958; 1 more
- Frq1: (larval stage, immunohistochemistry) PMID:8101711
- ms(3)73D: (wandering third instar larval stage, in situ reporter)
- sim: (third instar larval stage, immunohistochemistry) PMID:21945234; (third instar larval stage, in situ reporter) PMID:21945234; 3 more
- gcm: (embryonic stage 14, in situ reporter) PMID:23276603; (embryonic stage 16, in situ reporter) PMID:23276603; 4 more
- CCAP: (third instar larval stage, RNA in situ) PMID:22593051; (third instar larval stage, in situ reporter) PMID:18784295
- Sulf1: (larval stage, RNA in situ) PMID:20637191
- exex (extra-extra): (third instar larval stage, immunohistochemistry) PMID:12417636
- TrpA1: (wandering third instar larval stage, in situ reporter) PMID:15681611; (larval stage, in situ reporter); 1 more
- Idgf3: (third instar larval stage, transcript expression) PMID:9847235
- Octbeta1R: (third instar larval stage, in situ reporter) PMID:25743690; (larval stage, in situ reporter) PMID:22553037; 1 more
- Atf3: (wandering third instar larval stage, in situ reporter) PMID:22851689
- Hrb98DE: (third instar larval stage, in situ reporter) PMID:26102525
- Sas10: (embryonic stage 14, RNA in situ) PMID:17582706
- lncRNA:Hsromega: (third instar larval stage, in situ reporter) PMID:8641048; (larval stage, RNA in situ) PMID:21898761
- Smox: (third instar larval stage, RNA in situ) PMID:9887103
- Cyfip (Cytoplasmic FMR1 interacting protein): (embryonic stage 17, RNA in situ) PMID:12818175
- RabX4: (third instar larval stage, in situ reporter) PMID:22000105
- Dp: (third instar larval stage, RNA in situ) PMID:8537434
- Ilp5: (third instar larval stage, RT-PCR) PMID:21572965; (third instar larval stage, RNA in situ) PMID:11250149
- Cbp53E: (third instar larval stage, immunohistochemistry) PMID:26167908
- L: (embryonic stage 14, immunohistochemistry) PMID:32641295; (wandering third instar larval stage, in situ reporter); 1 more
- arm: (larval stage, immunohistochemistry) PMID:2225066
- Vsx1: (third instar larval stage, in situ reporter) PMID:18723351; (third instar larval stage, in situ reporter) PMID:17070515; 1 more
- stg: (third instar larval stage, in situ reporter) PMID:10101114; (second instar larval stage, in situ reporter) PMID:10101114
- Sox102F: (embryonic stage 17, RNA in situ) PMID:11731252; (embryonic stage 16, RNA in situ) PMID:11731252; 1 more
- lncRNA:CR46040 (long non-coding RNA:CR46040): (third instar larval stage, RT-PCR) PMID:36930573
- sbb: (larval stage, RNA in situ) PMID:10880478
- X11L: (third instar larval stage, immunohistochemistry) PMID:23658195; (embryonic stage 16, RNA in situ) PMID:23658195; 2 more
- Psc: (first instar larval stage, immunohistochemistry) PMID:7687213
- Pka-C1: (third instar larval stage, protein function) PMID:10451922; (embryonic stage, in situ reporter)
- Hpf1: (embryonic stage 13, RNA in situ); (embryonic stage 15, RNA in situ); 2 more
- Rfx: (larval stage, immunohistochemistry) PMID:11335126
- Ilp8 (Insulin-like peptide 8): (third instar larval stage, in situ reporter) PMID:22556250
- Nrg: (third instar larval stage, immunohistochemistry) PMID:21389050
- l(3)10532: (wandering third instar larval stage, in situ reporter)
- l(2)10481: (embryonic stage, in situ reporter); (wandering third instar larval stage, in situ reporter)
- Dnz1: (larval stage, RNA in situ) PMID:18719403
- mir-252: (third instar larval stage, RNA in situ) PMID:23107381
- Burs: (third instar larval stage, immunohistochemistry) PMID:18784295
- CG1631 (uncharacterized protein): (third instar larval stage, in situ reporter) PMID:12324946
- sano (serrano): (larval stage, RT-PCR) PMID:25122890
- Gsc: (embryonic stage 16, in situ reporter) PMID:26053861; (embryonic stage 17, in situ reporter) PMID:26053861
- Fs: (third instar larval stage, RNA in situ) PMID:18077144; (third instar larval stage, RNA in situ) PMID:19241394
- l(3)j4D1: (wandering third instar larval stage, in situ reporter)
- Nos: (third instar larval stage, protein function) PMID:8929533
- spartin: (third instar larval stage, immunohistochemistry) PMID:23439121
- Cul5: (third instar larval stage, RNA in situ) PMID:15712282; (prepupal stage, RNA in situ) PMID:15712282
- Hsp26: (third instar larval stage, in situ reporter) PMID:3086088
- Rab19: (third instar larval stage, in situ reporter) PMID:22000105
- X11Lbeta: (embryonic stage 17, RNA in situ) PMID:23658195; (embryonic stage 16, RNA in situ) PMID:23658195
- fj: (larval stage, in situ reporter) PMID:8606003
- chk: (third instar larval stage, in situ reporter) PMID:29352169
- Antp: (larval stage, northern) PMID:2879222
- Rab11: (third instar larval stage, in situ reporter) PMID:22000105
- shg: (wandering third instar larval stage, in situ reporter)
- SoxN (SoxNeuro): (embryonic stage 17, RNA in situ) PMID:10781960
- mu2: (larval stage, northern) PMID:10388821
- orb2 (orb2): (larval stage, immunohistochemistry) PMID:21900268
- dmGlut: (embryonic stage, in situ reporter)
- insc: (third instar larval stage, in situ reporter) PMID:21146517; (second instar larval stage, in situ reporter) PMID:21146517
- drl: (third instar larval stage, immunohistochemistry) PMID:17652353; (third instar larval stage, in situ reporter) PMID:9767102; 3 more
- Ras64B: (third instar larval stage, in situ reporter) PMID:21949657; (third instar larval stage, RNA in situ) PMID:3097510
- ase: (third instar larval stage, RNA in situ) PMID:8565817; (third instar larval stage, immunohistochemistry) PMID:8565817
- Nlg4: (third instar larval stage, in situ reporter) PMID:28912273; (embryonic stage 16, immunohistochemistry) PMID:28912273; 3 more
- FMRFa: (larval stage, in situ reporter) PMID:8439413; (third instar larval stage, immunohistochemistry) PMID:17070515
- Gfrl: (third instar larval stage, RNA in situ) PMID:23284846
- Tab2: (third instar larval stage, in situ reporter) PMID:12324946
- Ddc: (third instar larval stage, immunohistochemistry) PMID:7781904; (third instar larval stage, immunohistochemistry) PMID:3297852
- wit: (third instar larval stage, western) PMID:22467519; (larval stage, immunohistochemistry) PMID:11856529
- Taldo: (third instar larval stage, immunohistochemistry) PMID:12459274
- mir-8: (third instar larval stage, RNA in situ) PMID:24139822
- vri: (third instar larval stage, RNA in situ) PMID:9258679; (third instar larval stage, in situ reporter) PMID:9258679
- chb: (larval stage, western) PMID:10747094
- Ilp1: (third instar larval stage, immunohistochemistry) PMID:17070515
- mod(mdg4): (wandering third instar larval stage, in situ reporter)
- HDAC1: (larval stage, RNA in situ) PMID:18454196
- GABA-B-R3: (embryonic stage 16, RNA in situ) PMID:11168554; (embryonic stage 17, RNA in situ) PMID:11168554
- mir-13b-2: (embryonic stage 13, RNA in situ) PMID:16330759
- Prosalpha4: (third instar larval stage, RNA in situ) PMID:16410550
- Ggamma1: (third instar larval stage, RNA in situ) PMID:7958961
- Cyt-c-d: (wandering third instar larval stage, in situ reporter)
- MCPH1: (third instar larval stage, immunohistochemistry) PMID:17895363; (larval stage, western) PMID:17895362
- fuss: (third instar larval stage, RNA in situ) PMID:22874913
- CycE: (embryonic stage, in situ reporter); (wandering third instar larval stage, in situ reporter)
- Syn1: (embryonic stage 16, RNA in situ) PMID:15161095; (embryonic stage 14, RNA in situ) PMID:15161095; 1 more
- Damm: (third instar larval stage, RNA in situ) PMID:11337486
- Adh (Alcohol dehydrogenase): (third instar larval stage, RNA in situ) PMID:1756967
- Rab27 (Rab27): (third instar larval stage, in situ reporter) PMID:22000105
- eve: (first instar larval stage, in situ reporter) PMID:26439528
- tau: (embryonic stage 17, immunohistochemistry) PMID:26976084
- otk2: (third instar larval stage, immunohistochemistry) PMID:25010066
- mtSSB (mitochondrial single stranded DNA-binding protein): (larval stage, immunohistochemistry) PMID:1460464
- mahe: (wandering third instar larval stage, RT-PCR) PMID:26400611
- amn: (wandering third instar larval stage, in situ reporter) PMID:16182526; (third instar larval stage, in situ reporter)
- D2hgdh: (third instar larval stage, in situ reporter) PMID:12324946
- Prx2: (third instar larval stage, RT-PCR) PMID:19720829
- Hipk: (embryonic stage 16, RNA in situ) PMID:25040100
- SelR: (embryonic stage, RNA in situ) PMID:24212093
- Rgk3: (third instar larval stage, in situ reporter) PMID:26102525
- Proc: (third instar larval stage, immunohistochemistry) PMID:14750150; (third instar larval stage, RNA in situ) PMID:14750150
- Rab10: (third instar larval stage, in situ reporter) PMID:22000105
- Octbeta2R: (third instar larval stage, RT-PCR) PMID:25743690; (third instar larval stage, in situ reporter) PMID:25743690
- Ubx: (third instar larval stage, in situ reporter) PMID:7600985
- trol: (third instar larval stage, RNA in situ) PMID:12203732
- RPA3: (late third instar larval stage, immunohistochemistry) PMID:23407946
- Usp5: (larval stage, immunohistochemistry) PMID:25152394
- Sox21b (Sox21b): (third instar larval stage, transcript expression) PMID:11731252; (embryonic stage 16, in situ reporter) PMID:23063363
- Patr-1: (third instar larval stage, RNA in situ) PMID:23097047
- lin-52: (third instar larval stage, in situ reporter) PMID:22688510; (third instar larval stage, RT-PCR) PMID:22178095
- Abi: (wandering third instar larval stage, western) PMID:21900504; (third instar larval stage, immunohistochemistry) PMID:19675132
- woc: (third instar larval stage, RNA in situ) PMID:10993670
- Rab8: (third instar larval stage, in situ reporter) PMID:22000105
- Lectin-galC1: (larval stage, RT-PCR) PMID:16475980
- path: (late third instar larval stage, in situ reporter) PMID:12324947; (third instar larval stage, in situ reporter) PMID:7796812; 1 more
- repo: (wandering third instar larval stage, in situ reporter)
- l(2)00572: (wandering third instar larval stage, in situ reporter)
- Rab32: (third instar larval stage, in situ reporter) PMID:22000105
- Pen: (larval stage, immunohistochemistry) PMID:21151903; (third instar larval stage, northern) PMID:7790349
- I-2: (larval stage, northern) PMID:10587451
- inaE: (larval stage, immunohistochemistry) PMID:33912677; (embryonic stage 17, RNA in situ) PMID:33912677; 1 more
- l(3)09070: (wandering third instar larval stage, in situ reporter)
- l(2)02321: (wandering third instar larval stage, in situ reporter)
- GABA-B-R2: (embryonic stage 17, RNA in situ) PMID:11168554; (embryonic stage 14, RNA in situ) PMID:11168554; 2 more
- InR: (embryonic stage 17, RNA in situ) PMID:17462750; (embryonic stage 16, RNA in situ) PMID:17462750; 2 more
- Gr28b: (third instar larval stage, in situ reporter) PMID:30086130
- ebd1 (earthbound 1): (third instar larval stage, immunohistochemistry) PMID:21399610
- l(3)05279: (wandering third instar larval stage, in situ reporter)
- NPFR: (late third instar larval stage, RNA in situ) PMID:11897397
- Hip14: (larval stage, RNA in situ) PMID:18719403
- MsrA: (third instar larval stage, in situ reporter); (third instar larval stage, in situ reporter) PMID:21425087
- CG1407: (larval stage, RNA in situ) PMID:18719403
- Con: (embryonic stage 16, RNA in situ) PMID:1979146
- rdgB: (third instar larval stage, in situ reporter) PMID:12324946
- mrn: (embryonic stage 16, RNA in situ) PMID:17986012; (embryonic stage 15, RNA in situ) PMID:17986012; 1 more
- l(3)04281: (wandering third instar larval stage, in situ reporter)
- mbl: (third instar larval stage, in situ reporter) PMID:30746474
- FoxP: (third instar larval stage, in situ reporter) PMID:24747661
- Ube3a (Ubiquitin protein ligase E3A): (third instar larval stage, in situ reporter) PMID:18701717
- mam: (embryonic stage 16, RNA in situ) PMID:1701150; (third instar larval stage, immunohistochemistry) PMID:8725234; 1 more
- apt: (wandering third instar larval stage, in situ reporter)
- Mdr65: (wandering third instar larval stage, RNA in situ) PMID:15832942
- Tsp42Ef: (third instar larval stage, in situ reporter)
- Mcm2: (wandering third instar larval stage, in situ reporter)
- oaf: (third instar larval stage, in situ reporter) PMID:7768442
- Ppt2: (larval stage, RNA in situ) PMID:18719403
- Lk: (third instar larval stage, immunohistochemistry) PMID:19941006; (third instar larval stage, in situ reporter) PMID:19941006
- bib: (larval stage, in situ reporter) PMID:18760387; (larval stage, immunohistochemistry) PMID:18760387
- Gp150: (third instar larval stage, in situ reporter) PMID:12324943
- Sap-r: (third instar larval stage, in situ reporter) PMID:26102525
- Hn: (larval stage, western) PMID:1371286
- Tet: (larval stage, in situ reporter) PMID:26816380; (larval stage, RT-PCR) PMID:26816380
- Mdr49: (wandering third instar larval stage, RNA in situ) PMID:15832942
- sgg: (embryonic stage 16, in situ reporter) PMID:32760087
- Rab26: (third instar larval stage, in situ reporter) PMID:22000105
- dve: (embryonic stage, in situ reporter)
- rg: (adult stage, immunohistochemistry) PMID:23100440
- Adar (Adenosine deaminase acting on RNA): (embryonic stage 14, RNA in situ) PMID:19720447; (embryonic stage 15, RNA in situ) PMID:19720447; 1 more
- Mi-2: (larval stage, protein expression) PMID:19165147
- Actbeta: (wandering third instar larval stage, RNA in situ) PMID:18820452; (third instar larval stage, RNA in situ) PMID:18171686
- Scgdelta: (embryonic stage, RNA in situ) PMID:15161095
- Fer1HCH: (wandering third instar larval stage, in situ reporter)
- NAAT1: (third instar larval stage, RNA in situ) PMID:18718864
- Pebp1: (larval stage, western) PMID:19309003
- Toll-6: (third instar larval stage, in situ reporter) PMID:19602393
- slp1: (wandering third instar larval stage, in situ reporter); (embryonic stage, in situ reporter)
- cpo: (third instar larval stage, in situ reporter) PMID:1644278
- ap: (larval stage, in situ reporter) PMID:1349545; (larval stage, transcript expression) PMID:1349545
- Saf-B: (third instar larval stage, RNA in situ) PMID:20422039
- Hsp110 (Heat shock protein 110): (third instar larval stage, in situ reporter) PMID:10767537
- anox: (larval stage, in situ reporter) PMID:21917925
- lola: (larval stage, immunohistochemistry) PMID:17634136
- l(3)06664: (wandering third instar larval stage, in situ reporter)
- Doa: (wandering third instar larval stage, in situ reporter)
- Rab4: (third instar larval stage, in situ reporter) PMID:22000105
- oc: (embryonic stage 11, RNA in situ) PMID:17070515
- Dsp1: (larval stage, western) PMID:9883584; (embryonic stage 16, RNA in situ) PMID:9883584
- acj6: (third instar larval stage, immunohistochemistry) PMID:10804181
- e: (third instar larval stage, immunohistochemistry) PMID:12205712; (third instar larval stage, northern) PMID:9852943; 3 more
- not: (larval stage, in situ reporter) PMID:11182084
- Clk: (third instar larval stage, in situ reporter) PMID:19755581
- NaPi-T: (third instar larval stage, RNA in situ) PMID:20652954
- Rap1: (third instar larval stage, RNA in situ) PMID:3097510
- nab: (wandering third instar larval stage, in situ reporter) PMID:22174086
- Su(H): (third instar larval stage, immunohistochemistry) PMID:21146517
- Mmp2: (third instar larval stage, RNA in situ) PMID:11967260; (embryonic stage 17, RNA in situ) PMID:12530966; 1 more
- l(2)01482: (embryonic stage 8, in situ reporter); (extended germ band stage, in situ reporter); 12 more
- tsh: (larval stage, in situ reporter) PMID:1852009
- E(spl)m8-HLH: (embryonic stage, RNA in situ) PMID:8516287
- mir-310: (third instar larval stage, in situ reporter) PMID:20615957
- stc: (embryonic stage 16, immunohistochemistry) PMID:8524296; (embryonic stage 15, immunohistochemistry) PMID:8524296; 3 more
- Rab7: (third instar larval stage, in situ reporter) PMID:22000105
- Pfdn2: (third instar larval stage, western) PMID:27025979
- sca: (late third instar larval stage, in situ reporter) PMID:12324947; (embryonic stage 16, in situ reporter) PMID:23063363
- trx: (wandering third instar larval stage, in situ reporter)
- kn: (embryonic stage 16, in situ reporter) PMID:23063363
- Ptpa: (third instar larval stage, immunohistochemistry) PMID:26586222
- CaMKII: (prepupal stage P1, RNA in situ) PMID:10403830; (third instar larval stage, RNA in situ) PMID:10403830; 1 more
- amd: (larval stage, RNA in situ) PMID:7729591
- scra: (wandering third instar larval stage, in situ reporter)
- Scgalpha: (embryonic stage, RNA in situ) PMID:15161095
- Sap130: (wandering third instar larval stage, in situ reporter)
- ato: (third instar larval stage, in situ reporter) PMID:10774724
- klu: (wandering third instar larval stage, in situ reporter); (third instar larval stage, immunohistochemistry) PMID:22745313; 2 more
- Aplip1: (late embryonic stage, RNA in situ) PMID:11912189

Further genes annotated to more specific terms (208):
5-HT2A, ab, ac, Acf, AdoR, aop, apolpp, asp, Atg1, bbg, bdl, br, brk, brp, bsh, CadN, Calr, Cam, Cdk1, CG14434, CG2162, CG33090, CG7707, chinmo, Chrac-16,
cno, corto, Cph, Crz, Ctps, cyc, CycB, D, DAAM, dac, dally, daw, dbr, Delta, DIP-epsilon, Dll, Dmtn, dnc, dome, dpn, Dr, dup, E(Pc), E(spl)m5-HLH, E(spl)mgamma-HLH,
Eaat2, Eb1, eEF2, eIF3b, Ent2, erm, esg, ex, ey, Fas3, Fkbp14, Fmr1, fra, fru, Fs(2)Ket, ft, Galphaq, Gat, gce, gcm2, Gdh, geminin, Gli, glob1, GLS,
Gprk2, Gr21a, Gr2a, Gr43a, Gug, H, hbs, Hel89B, Hey, Hs2st, Hs6st, Hsepi, hth, hts, Jheh2, klg, kra, Krn, krz, l(1)sc, l(2)Mai179, lab, lama, lft, Lim3,
lncRNA:CR42862, mars, Mef2, Met, miple1, mnb, Mocs1, Moe, moody, mthl10, mthl8, Myo31DF, N, nemy, NetB, neur, NijA, Nop56, Nrt, nrv2, Ntan1, ogre, Optix, Or13a, Or1a,
Or22c, Or24a, Or30a, Or33a, Or33b, Or35a, Or42a, Or42b, Or45a, Or45b, Or47a, Or49a, Or59a, Or63a, Or67b, Or74a, Or82a, Or83a, Or85c, Or94b, orb, Patj, Pdf, pk, Pka-C3,
ple, Poxn, Prosap, prt, Ptp69D, Pura, qsm, RecQ4, RfC4, rho, RhoGAP100F, Rich, robo1, robo3, RpL10Ab, RpL30, rst, run, salm, scb, scrib, scro, scrt, sdk, sfl,
Sh, sinu, sli, Slob, slp2, Snr1, so, spict, sqh, Stat92E, su(Hw), swm, Sxl, Tdc2, Ten-m, TfAP-2, tj, TkR99D, tld, tnc, Tom, toy, Treh, trn, ttk,
upd1, vari, Vdup1, vkg, vn, wech, yki, zld

Structure: larval brain
Supraesophageal ganglion of the late embryo or larva, consisting of the protocerebrum, deutocerebrum and tritocerebrum (Urbach and Technau, 2003; Li et al., 2014; Crews, 2019).
Identifier: FBbt:00001920
Synonyms: embryonic/larval brain; embryonic/larval SPG; embryonic/larval supraesophageal complex; embryonic/larval supraesophageal ganglion; larval cerebral ganglion; larval SPG
Parent terms: is a supraesophageal ganglion; is a brain; is a anterior ectoderm derivative; part of larval head; part of larval central nervous system
Child terms with annotated genes: larval brain A-subperineurial glial cell (1); embryonic/larval antennal lobe tract (1); larval antennal lobe projection neuron (1); larval antennal lobe local neuron (2); larval visual projection interneuron (6); larval brain neuropil glial cell (5); larval central brain (141); larval Kenyon cell (1); larval supraesophageal zone (340); cell body rind of larval brain (10)
